Gene set: GOBP_SPINDLE_ASSEMBLY
Species: Homo sapiens
Database: MSigDB 2026.2.Hs, GO biological process
Description: spindle assembly
Exact source: GO:0051225

Members (128):
AAAS, ABRAXAS1, ABRAXAS2, ARHGEF10, AURKB, AURKC, BCCIP, BIRC5, CCDC61, CCDC66, CCDC69, CCSAP, CDCA8, CEP192, CEP63, CEP97, CHEK2, CHMP1A, CHMP1B, CHMP2A, CHMP2B, CHMP3, CHMP4A, CHMP4B, CHMP4BP1,
CHMP4C, CHMP5, CHMP6, CHMP7, CLASP1, CLASP2, CPAP, CSNK1D, DCAF13, DDB1, DRG1, DYNC1H1, EML3, FLNA, GOLGA2, GPSM2, GTF2B, HAUS1, HAUS2, HAUS3, HAUS4, HAUS5, HAUS6, HAUS7, HAUS8,
HDAC3, HNRNPU, HSPA1A, HSPA1B, INCENP, INO80, KANSL1, KANSL3, KASH5, KIF11, KIF15, KIF23, KIF2A, KIF3B, KIF4A, KIF4B, KIFC1, KPNB1, LSM14A, LZTS2, MAP10, MAP9, MAPK15, MAPRE1, MAPRE2,
MAPRE3, MISP, MZT1, NAT9, NCOR1, NDC80, NEK2, NEK6, NEK7, NUMA1, PIBF1, PLK1, PPP2R1A, PPP2R1B, PRC1, PRICKLE1, PTEN, RAB11A, RACGAP1, RANGRF, RCC1, RHOA, RIPOR2, RNF4, RPS3,
SAC3D1, SASS6, SENP6, SKA1, SKA2, SKA3, SMC1A, SMC3, SPAG5, SPICE1, STAG1, STAG2, STARD9, STIL, TNKS, TPR, TPX2, TUBB8, TUBGCP2, TUBGCP3, TUBGCP4, TUBGCP5, TUBGCP6, UHRF1, VPS4B,
WASHC5, WRAP73, ZNF207
